Organism: Homo sapiens
Source: ChEA3 tissue library, lung
Content: genes co-expressed with the factor in samples of this tissue

Co-expressed genes (300):
TFAM, TMPO, TRUB1, SRSF1, CCT4, GEMIN5, NPM1, NDC1, DDX21, TSR1, ECT2, CCT2, NOL11, NOC3L, XRCC5, RRP1B, SUPT16H, C1QBP, KPNA2, NAA15, MRPS35, ARHGAP11A, HSPA9, FIGNL1, WDHD1,
MTREX, MSH2, POLR1B, MSH6, TTK, HMMR, CEP55, G3BP1, TIMCC, SMC2, CSE1L, TARS1, MTIF2, CENPE, ZNF146, EXO1, KIF20B, KIF23, LDHB, KIF11, ESF1, ERCC6L, COIL, NUP205, URB2,
HAUS6, TOP2A, HSPD1, NCAPG, DARS2, DBF4, TOPBP1, HEATR1, CARNMT1, DEPDC1, RRM1, BLM, DDX46, SASS6, CCT7, CCT3, RAN, NOLC1, FANCI, U2SURP, GART, DNA2, BUB1B, INTS13, DLGAP5,
CCT8, ASPM, SET, SMC4, CDK1, SPDL1, SMC3, TCERG1, LIN9, XPO1, PBK, DENR, MRPL19, HLTF, CCT5, UBA2, PLK4, CDC23, RACGAP1, UTP14A, RAD54B, DSCC1, HASPIN, NUDCD1, IMMT,
MAK16, GINS1, NUP88, PAICS, INTS2, NAT10, POLR2B, UTP20, SPAG5, WDR75, MCM4, WDR43, PDCD11, NUP133, BCCIP, NAE1, NETO2, SELENOI, NUP160, KIF18A, NUF2, WDCP, NCAPH, RBM27, PPAT,
DTL, IPO7, PRPF40A, PRMT3, EFTUD2, CCNA2, GFM2, SF3B3, TAF9B, PRC1, SRPK1, FASTKD1, GNPNAT1, POLA1, EPRS1, UTP18, PRIM1, NCBP1, METAP1, MCM10, KARS1, RRN3, DEPDC1B, RSL1D1, TPX2,
PRELID3B, FASTKD2, PUM3, UTP15, BUB1, MASTL, TICRR, FAM199X, IARS2, CENPF, PPM1G, PCNA, SLC25A13, DHX9, PTGES3, RPE, RPL6, MPHOSPH10, CDCA2, UNG, KNL1, KIF15, ANAPC1, TGS1, ATAD2,
HSPA8, NOL10, HNRNPC, ZWINT, CDC25A, LRRC40, NARS2, NUP155, MELK, SMG8, NUSAP1, CCNB2, PPIL1, DHX15, SYNCRIP, IDE, TOMM70, RFWD3, PARPBP, RPL26, PSMD12, SFXN1, CENPI, TWF1, INTS7,
DDIAS, DHX40, CKAP5, RFC5, IPO5, NSUN2, PHKA1, ANLN, RFC3, SHCBP1, LARP4, NKRF, HSPA14, ORC1, AHCTF1, TMX1, FUBP1, GTF3C3, UBE2T, BMS1, CDC7, NUCLEOLIN, TRMT6, POLE2, EIF2S1,
RPS7, DDX10, VDAC1, KIF14, UCHL5, ABCE1, STIP1, TBCE, AATF, ZW10, GFM1, DHFR, MRPS27, TIMELESS, TRIM37, URI1, SNX5, NANP, SERBP1, PUS7, MAD2L1, SUV39H2, DEK, RABEP1, TRMT10C,
RPAP3, GEMIN4, NEIL3, AHCY, ARMC1, RAD18, GMPS, KRR1, TRAP1, XPO5, PNO1, NAA50, OLA1, FEN1, TASOR2, PPP1CC, NCAPG2, VRK1, INTS14, KIF4A, EIF2S3, ABCF2, SSB, CHCHD3, BZW1,
YWHAQ, ZWILCH, RIF1, XRN2, USP1, GTPBP4, DLAT, CIP2A, G2E3, DHX33, POLR3F, LDAH, NIFK, ALKBH8, CKAP2, PRMT5, FH, ACTL6A, SUZ12, HSPA4, PRPSAP2, SSRP1, CENPO, HTATSF1, ENTR1

Transcription factor: CEBPZ (CCAAT enhancer binding protein zeta)
